Organism: Canis lupus familiaris
Source: Gene Ontology annotations
Aspect: biological process
Evidence codes: IEA electronic annotation

Genes annotated directly (1):
- IFNG (interferon gamma): involved in, IEA

GO term: positive regulation of fructose 1,6-bisphosphate metabolic process
Any process that increases the rate, frequency or extent of fructose 1,6-bisphosphate metabolism. Fructose 1,6-bisphosphate metabolism is the chemical reactions and pathways involving fructose 1,6-bisphosphate, also known as FBP. The D enantiomer is a metabolic intermediate in glycolysis and gluconeogenesis.
Identifier: GO:0060552
Parent terms: is a positive regulation of phosphorus metabolic process
Regulates: positively regulates fructose 1,6-bisphosphate metabolic process
